Cancer Cell Lymph Human
Homo sapiens, Enrichr library CellMarker 2024

Set type: marker genes of a cell type
Resource: http://bio-bigdata.hrbmu.edu.cn/CellMarker/

Genes (35):
BCL2, CCDC50, CD274, CREB3L2, CYB5R2, DIPK1C, FAS, FCER2, FGFR1, FOXP1, IL4I1, IRF4, ITPKB, JAK2, LIMD1, LMO2, MAML3, MME, MTX2, MYBL1, NEK6, PDCD1LG2, PIM2, RAB29, S1PR2,
SERPINA9, SH3BP5, STAT6, TFRC, TIRAP, TNFRSF13B, TNFRSF1A, TNFRSF8, TRAF1, TSPAN7
